Disease: Diamond-Blackfan anemia 10
Species: Homo sapiens
Database: Alliance of Genome Resources disease annotations
Description: A Diamond-Blackfan anemia that has material basis in heterozygous mutation in the RPS26 gene on chromosome 12q13.2.
Identifier: DOID:0111888
Synonyms: DBA10; RPS26-RELATED CONDITION; RPS26-related Diamond-Blackfan anemia
Parent terms: is a autosomal dominant disease; is a Diamond-Blackfan anemia
Evidence codes: IAGP association of genotype and phenotype

Associated genes (1):
- RPS26 (ribosomal protein S26): implicated, IAGP
